regulation of meristem growth
Arabidopsis thaliana, Gene Ontology annotations

Any process involved in maintaining the size and shape of a meristem.

Identifier: GO:0010075
Synonyms: regulation of meristem size
Parent terms: is a regulation of developmental growth; part of meristem maintenance
Regulates: regulates meristem growth
Child terms with annotated genes: homeostasis of number of meristem cells (4); regulation of floral meristem growth (3); regulation of inflorescence meristem growth (3); regulation of root meristem growth (44)
Aspect: biological process
Evidence codes: IBA biological aspect of ancestor; IDA direct assay; IEA electronic annotation; IGI genetic interaction; IMP mutant phenotype

Genes annotated directly (25):
- JKD (C2H2-like zinc finger protein): acts upstream of or within, IMP PMID:17785527 | involved in, IMP PMID:25829440
- TED4 (Plant heme oxygenase (decyclizing) family protein): acts upstream of or within, IGI with CRY2, CRY1 PMID:18424613
- NUC (C2H2-like zinc finger protein): involved in, IMP PMID:25829440
- HB-3: acts upstream of or within, IMP PMID:15753038
- TCP12 (TCP domain protein 12): involved in, IMP PMID:30865619
- AT3G45260 (C2H2-like zinc finger protein): involved in, IMP PMID:25829440
- CLE4 (CLAVATA3/ESR-RELATED 4): acts upstream of or within, IMP PMID:16489133
- ZPR3 (binding protein): acts upstream of or within, IMP PMID:18055602 | involved in, IBA
- CRY1 (cryptochrome 1): acts upstream of or within, IGI with CRY2, TED4 PMID:18424613 | involved in, IEA
- AT5G19740 (Peptidase M28 family protein): acts upstream of or within, IGI with CYP78A5, AMP1, AT5G19740 PMID:32960882 | involved in, IEA
- CLV2 (Leucine-rich repeat (LRR) family protein): involved in, IMP PMID:21705761; IDA PMID:28586647
- BAM1: acts upstream of or within, IGI with BAM2, BAM3, BAM1 PMID:16367950 | involved in, IEA
- FAF2 (FANTASTIC four-like protein (DUF3049)): involved in, IMP PMID:21176196; IBA
- CRY2 (cryptochrome 2): acts upstream of or within, IGI with TED4, CRY1 PMID:18424613 | involved in, IEA
- BAM3 (Leucine-rich receptor-like protein kinase family protein): acts upstream of or within, IGI with BAM2, BAM3, BAM1 PMID:16367950 | involved in, IEA
- ATHB-15 (Homeobox-leucine zipper family protein / lipid-binding START domain-containing protein): acts upstream of or within, IMP PMID:15705957
- BRC1 (TCP family transcription factor): involved in, IMP PMID:30865619
- MGP (C2H2 and C2HC zinc fingers superfamily protein): involved in, IMP PMID:25829440
- AMP1 (Peptidase M28 family protein): involved in, IEA
- TOP1ALPHA (DNA topoisomerase I alpha): acts upstream of or within, IMP PMID:9477323
- SHD (Chaperone protein htpG family protein): acts upstream of or within, IMP PMID:11867518
- emb2444 (RNA-binding (RRM/RBD/RNP motifs) family protein): acts upstream of or within, IMP PMID:32989172
- BAM2: acts upstream of or within, IGI with BAM2, BAM3, BAM1 PMID:16367950 | involved in, IEA
- FAF4 (FANTASTIC four-like protein (DUF3049)): involved in, IMP PMID:21176196; IBA
- CRN (Protein kinase superfamily protein): acts upstream of or within, IMP PMID:18381924 | involved in, IDA PMID:20697738; IMP PMID:21705761; IDA PMID:28586647

Genes annotated directly: involved in, IBA (4):
- AT3G63020 (hypothetical protein (DUF3049))
- FAF1 (FANTASTIC four-like protein (DUF3049))
- FAF3 (FANTASTIC four-like protein (DUF3049))
- ZPR4 (ncRNA)

Further genes annotated to more specific terms (50):
AGL14 AIL6 ARP5 ARR11 AT1G34110 AT2G23950 AT2G25010 AT3G02242 AT3G24240 AT4G26540 AT5G24740 AT5G44585 AT5G45780 AT5G46520 AT5G48940 AT5G56040 ATM1 BIN2 CLE18 CLE19 CYP71 GSK1 HPY2 JMJ14 MAPKKK20
MCM2 MKK5 MPK6 NIK3 RALFL8 RFC3 RGF1 RGF2 RGF3 RGF5 RGF6 RGF7 RGF8 RGF9 RR1 RR10 RR12 RR18 RR2 RRG SARK SKdZeta TPST ULT1 ULT2
